Organism: Mus musculus
Source: Alliance of Genome Resources disease annotations
Evidence codes: IEA electronic annotation

Associated genes (1):
- Nrg1 (neuregulin 1): implicated via orthology, IEA based on NRG1 (Hsa)

Disease: schizophrenia 6
A schizophrenia that has material basis in an autosomal dominant mutation of the SCZD6 gene on chromosome 8p21.
Identifier: DOID:0070082
Synonyms: NRG1-RELATED CONDITION; SCHIZOPHRENIA SUSCEPTIBILITY LOCUS, CHROMOSOME 8p-RELATED; SCZD6
Parent terms: is a autosomal dominant disease; is a schizophrenia
